Organism: Xenopus tropicalis
Source: Alliance of Genome Resources disease annotations
Evidence codes: IEA electronic annotation

Associated genes (1):
- daam2 (dishevelled associated activator of morphogenesis 2): implicated via orthology, IEA based on DAAM2 (Hsa)

Disease: nephrotic syndrome type 24
A familial nephrotic syndrome characterized by onset of proteinuria and hypoalbuminemia in early childhood, although onset in the second decade has been reported. that has material basis in homozygous or compound heterozygous mutation in the DAAM2 gene on chromosome 6p21.
Identifier: DOID:0061194
Synonyms: DAAM2-RELATED CONDITION; NPHS24
Parent terms: is a autosomal recessive disease; is a familial nephrotic syndrome
